Set: positive regulation of miRNA metabolic process
Species: Homo sapiens
Database: Harmonizome dataset GO Biological Process Annotations 2023
Description: Any process that activates or increases the frequency, rate or extent of miRNA metabolic process. (Gene Ontology, GO_2000630)
Link: http://amigo.geneontology.org/amigo/term/GO_2000630
Set type: biological process
Association: gene-biological process associations from curated gene annotations
Measurement: association by literature curation

Genes (50):
AKR1B1 APLN ATOH8 EGFR EGR1 ETS1 FGF2 FOS FOSL1 FOXA1 FOXO3 GATA2 GATA3 GNL3 HIF1A HRAS IL10 JUN KLF4 KLF5 LIN28B MRTFA MRTFB MYB MYC
MYCN NFKB1 NGFR NR3C1 PDGFB PNPT1 POU2F1 PPARG PRL RELA SMAD3 SMARCA4 SPI1 SREBF1 SRF STAT3 TEAD1 TERT TGFB1 TGFB2 TNF TP53 WT1 ZC3H12A ZSWIM8
